Organism: Homo sapiens
Source: DSigDB
Evidence: PubChem bioassay activity

Targets (7):
- AR (androgen receptor): Ratio Potency (uM) 38.8952 uM; Potency 44.363 uM; Potency 48.9662 uM; AR Potency (uM) 72.4343 uM
- CYP19A1 (cytochrome P450 family 19 subfamily A member 1): Potency 62.1266 uM
- ESR1 (estrogen receptor 1): Potency 39.8107 uM
- KCNH2 (potassium voltage-gated channel subfamily H member 2): Potency 22.3872 uM
- NFE2L2 (NFE2 like bZIP transcription factor 2): Potency 61.1306 uM; Potency 66.8242 uM
- NR1I2 (nuclear receptor subfamily 1 group I member 2): Potency 39.8107 uM
- NR3C1 (nuclear receptor subfamily 3 group C member 1): Potency 24.9471 uM

Compound: p,p'-DDD
